ubiquinone binding
Xenopus laevis, Gene Ontology annotations

Binding to ubiquinone, a quinone derivative with a tail of isoprene units.

Identifier: GO:0048039
Synonyms: coenzyme Q binding
Parent terms: is a quinone binding
Aspect: molecular function
Evidence codes: IEA electronic annotation; ISS sequence or structural similarity

Genes annotated directly (6):
- sdhd.S (succinate dehydrogenase complex subunit D, integral membrane protein S homeolog): enables, ISS
- coq10a.L (coenzyme Q10A L homeolog): enables, IEA
- coq10b.L (coenzyme Q10B L homeolog): enables, IEA
- sdhd.L (succinate dehydrogenase complex subunit D, integral membrane protein L homeolog): enables, ISS
- sdhb.S (succinate dehydrogenase complex subunit B, iron sulfur (Ip) S homeolog): enables, ISS
- coq10a.S (coenzyme Q10A S homeolog): enables, IEA
